GO term: Ric1-Rgp1 guanyl-nucleotide exchange factor complex
Species: Macaca mulatta
Database: Gene Ontology annotations
Description: A protein complex that acts as a nucleotide exchange factor for the GTPase Ypt6p, and is required for fusion of endosome-derived vesicles with the Golgi.
Identifier: GO:0034066
Parent terms: is a guanyl-nucleotide exchange factor complex; part of Golgi apparatus
Aspect: cellular component
Evidence codes: IBA biological aspect of ancestor; IEA electronic annotation

Genes annotated directly (2):
- RIC1 (RIC1 homolog, RAB6A GEF complex partner 1): part of, IBA; IEA
- RGP1 (RGP1 homolog, RAB6A GEF complex partner 1): part of, IBA; IEA
